Organism: Homo sapiens
Source: Rat Genome Database disease ontology annotations
Evidence codes: IAGP association of genotype and phenotype; ISS sequence or structural similarity

Genes annotated directly (2):
- HLA-DQB1 (major histocompatibility complex, class II, DQ beta 1): IAGP PMID:10887689 | susceptibility, IAGP PMID:11864433
- LRP2 (LDL receptor related protein 2): ISS from MouseDO

Disease: degenerative myopia
Excessive axial myopia associated with complications (especially posterior staphyloma and CHOROIDAL NEOVASCULARIZATION) that can lead to BLINDNESS.
Identifier: DOID:11829
Synonyms: degenerative myopias; Pathological Myopia; Pathological Myopias; progressive high (degenerative) myopia; progressive high myopia; Progressive Myopia
Parent terms: is a myopia; is a eye degenerative disease
